Gene set: convergent extension
Species: Danio rerio
Database: FishEnrichr library Phenotype GeneRIF Predicted zscore
Set type: genes predicted for the term from their co-expression with genes already linked to it

Genes (79):
akt2, id1, ctnna1, ptch2, dvl2, dlx3b, dld, amotl2a, pard6gb, sulf1, serpinh1b, lama1, nog1, her1, rarab, fzd2, pes1, fgfr1a, selenoh, myf5, yap1, net1, frem1b, fbn3, gli2a,
ackr3b, gpc4, prickle1b, fzd7b, vclb, fgf3, hdac1, panx1a, bms1, efnb2b, hcfc1a, cxcl12b, etv4, elavl1a, meis3, fbl, krt8, lfng, cdon, rbmx, snai1a, alcamb, wnt5b, igf2bp1, akap12b,
cers2b, gspt1l, meox1, wls, ssrp1a, foxc1a, cyp26a1, col18a1a, ybx1, sae1, gli2b, plod1a, vangl2, ajuba, fzd7a, boc, smarca4a, cdx4, nrarpa, nucleolin, smo, ism1, lamb1a, sfrp1a, znf503,
cdh2, ephb4b, arf1, cemip2
